retinitis pigmentosa 96
Danio rerio, Alliance of Genome Resources disease annotations

A retinitis pigmentosa characterized by difficulty with night vision and progressive visual field constriction beginning as early as the third decade of life, but most patients retain good visual acuity into the seventh decade that has material basis in heterozygous mutation in the SAG gene on chromosome 2q37.

Identifier: DOID:0061104
Synonyms: autosomal dominant retinitis pigmentosa 96; RP96
Parent terms: is a autosomal dominant disease; is a retinitis pigmentosa
Evidence codes: IEA electronic annotation

Associated genes (2):
- saga (S-antigen; retina and pineal gland (arrestin) a): implicated via orthology, IEA based on SAG (Hsa)
- sagb (S-antigen; retina and pineal gland (arrestin) b): implicated via orthology, IEA based on SAG (Hsa)
